Gene list: hsa-miR-548s
Species: Homo sapiens
Database: Harmonizome dataset TargetScan Predicted Conserved microRNA Targets
Link: http://www.targetscan.org/cgi-bin/targetscan/vert_70/targetscan.cgi?mirg=hsa-miR-548s
Set type: microRNA
Association: target gene-microRNA associations predicted using conserved miRNA seed sequences
Measurement: association by computational motif search

Genes (327):
BAGE5, ABLIM3, BAGE4, HABP2, EDIL3, VXN, DSTN, TSHZ2, UBR7, RBMX, CYSTM1, BAGE2, ASXL1, BAGE3, PCNX4, ESYT2, EIF4EBP2, P4HB, KCNG3, ADGRD1, RYK, KIAA1549, SATB1, ANKIB1, CNOT1,
DIPK2B, TLL2, JAM3, DPY19L3, C11orf58, CLN5, BPTF, CRTAP, DAP3, ZNF576, ART3, FBXO32, RNF19A, RNF168, RIPOR2, RBMXL2, METTL8, NUAK1, LVRN, MMD, BRAP, ANAPC16, SRRM4, PLSCR3, SYNPO,
DIP2B, SIDT2, PRKCE, TFRC, EEF1A1, PPM1L, TNS4, ALPL, ZKSCAN1, NCMAP, KCNB1, MBTPS2, HOMER1, TAF4B, OSR1, ADGRB3, CCER1, SCARF2, TMEM41A, MAP4, ACOT7, PTPRB, LSM12, NFAT5, GNAZ,
NAA15, FAT2, PAQR3, MRO, SCRT2, PDGFRA, CPSF6, HCRTR1, LURAP1, HSD17B12, TOMM70, TSPAN3, CLDN2, PIGA, SRSF2, BTG2, BCL2L2, EDARADD, ZNF81, CLSPN, ZNF423, LOXL1, KLF12, BIRC6, GYS1,
RABGAP1, EXTL1, TNFSF15, CCDC50, SUV39H2, PTX3, MAPK9, THSD7A, IDE, JADE2, DIP2A, SHLD1, SLC39A11, GPRC5B, NCKIPSD, ATXN3, ZDHHC21, RAB35, MARCKSL1, FGF1, ATXN1, DSTYK, ELK1, IGSF3, NPEPPS,
REPS2, CDRT4, CLCN6, NUP50, TVP23C-CDRT4, C2orf69, SRSF6, CYYR1, CCL28, BACH1, MMP24, RAPGEF5, PDPR, CBFA2T2, IGFBP4, DOCK7, IGSF1, DNAJC14, GPCPD1, GPR137C, U2AF2, CPNE3, CREB1, PRELID2, IGF1R,
RAP1B, RNF41, HSPB7, DENR, MATR3, RHBDF1, TSPAN2, DPYSL5, NLGN1, ARID3B, UBE2D3, LRP6, MAP3K13, PLAU, SDC3, PHLDA3, ARNT, ZFYVE1, TFAP2B, PTPRO, SELENOH, GSK3B, DDN, SNTB2, ZCCHC24,
ZC3H7B, YWHAZ, FLRT3, ARMCX6, UBXN1, CNBP, ST13, SPRYD4, ATP8B2, GMFB, AQP1, GLIPR2, HEXIM1, SOX5, ZFTA, PLCG1, PANK1, IL1R1, PIK3R3, PAX6, TXNIP, DIO2, NAA25, CLCC1, PLEKHO2,
PTBP1, MNMIP1, RIMS1, TNRC6A, ESRRA, UQCC1, IKZF2, ZNF280C, CCDC92, GDF6, FBN1, PPIP5K1, KCNN1, FAM53C, FOXA3, AAK1, HTRA1, FASTKD4, PHF13, UBE2H, TIMP2, STK24, UACA, SEC14L5, KLHL31,
MAPT, PPP6R3, FOXN3, TMEM106B, MMAA, TBX6, SPHK2, PLAGL2, TCF19, FAM120C, CYTH3, CPLX2, DUSP3, RALBP1, KCTD13, ARFIP2, ABCF2, FBXW7, RANBP10, N4BP2L1, TMEM63C, TSTD2, RFFL, RIMKLB, ST6GALNAC3,
PRTG, NDST1, ATP11A, ZNF579, PGRMC2, NGB, POLDIP2, IGF1, INTS6, VRTN, SOX4, H2AJ, ANKFY1, TAB3, MAP4K4, DDX3X, KCNN3, OPHN1, GCSAM, TM9SF4, SLC12A6, STARD8, THRB, CBX5, TMOD1,
IPO9, GNAT1, ZNF747, FOXP2, MIB1, EIF5A, FZD1, NR3C1, LRTOMT, C1orf21, SLC25A35, MAFG, ZBTB4, TP53INP1, PEX26, CLSTN2, RAB11FIP5, NUFIP2, RRP15, SDHC, FOXP4, HTR2C, KPNA6, CCND2, L2HGDH,
WASF2, APBB2, B4GALT5, FASTKD2, KLHL42, LRATD1, HAP1, RPS6KA3, ARK2C, SLC31A1, SLC39A9, CSRNP3, ST8SIA3, BNC2, KPNA1, PPARGC1B, TRIM67, SHISA6, EYA3, NUDCD3, RRM2B, SHANK3, IGF2, MEF2D, NEMP1,
TRAF3, ARL17A
